Organism: Homo sapiens
Source: Harmonizome dataset GO Cellular Component Annotations 2023
Set type: cellular component
Association: gene-cellular component associations from curated gene annotations
Measurement: association by literature curation

Genes (171):
ABCB6, ACACB, ACSL1, ACSL3, ACSL4, AGK, AGPAT4, AGPAT5, AIFM2, AMBRA1, AOC1, ARMC12, ATAD1, ATF2, ATP5MC2, ATP5MC3, BAD, BAK1, BAX, BCL2, BCL2A1, BCL2L1, BCL2L10, BCL2L11, BCL2L2,
BID, BMF, BNIP1, BNIP3, BNIP3L, BOK, BPHL, C11orf65, CASP8, CISD1, CISD2, CLMN, COASY, CPT1A, CPT1B, CYB5A, CYB5B, CYB5R3, CYP27B1, DHCR7, DMPK, DNM1L, EMD, ENO1, EXD2,
FATE1, FIS1, FOXO3, FUNDC1, GALK2, GDAP1, GHRHR, GPAM, GPAT2, GUCY2D, GUCY2F, HADHB, HAX1, HINT2, HK2, HMOX1, IFI27, ITPR3, ITPRIP, KASH5, KMO, KRAS, LPIN1, LRRK2, LTC4S,
MAOA, MAOB, MARCHF5, MAVS, MCL1, MFF, MFN1, MFN2, MGARP, MIEF1, MIEF2, MIMS2, MOAP1, MSTO1, MTARC1, MTARC2, MTCH2, MTERF3, MTX1, MTX2, MUL1, MYO19, MYOC, NIPSNAP2, NLRX1,
OPA1, PDE2A, PGAM5, PGRMC1, PHB2, PIGBOS1, PINK1, PLD6, PMAIP1, PPP2R2B, PRICKLE4, PSEN1, PTGS2, QTRT1, QTRT2, RAB11FIP5, RAB32, RAC2, RAF1, RETSAT, RHOD, RHOT1, RHOT2, RMDN3, RPS27A,
RSAD2, RTN4IP1, SAMM50, SEPTIN4, SFXN2, SLC18A1, SLC25A46, SLC29A3, SLC44A1, SLC44A2, SLC8A3, SMPD4, SPART, SPATA18, SPATA19, SPIRE1, STARD7, STING1, STMP1, SYNE3, SYNE4, SYNJ2BP, TAFAZZIN, TIGAR, TMEM53,
TOMM20, TOMM22, TOMM34, TOMM40, TOMM5, TOMM7, TOMM70, TRAPPC2B, TSPO, TUFM, UBA52, UBB, UGT2B28, ULK1, USP30, VDAC1, VDAC2, VDAC3, VPS13A, VPS13C, ZNFX1

Set: organelle outer membrane
The outer, i.e. cytoplasm-facing in a cellular organelle, lipid bilayer of an organelle envelope. (Gene Ontology, GO_0031968)
Link: http://amigo.geneontology.org/amigo/term/GO:0031968
